Relations of Homo sapiens ACLY in MSigDB transcription factor motif sets, through Pathway Commons

ACLY has its expression controlled by CEBPA; CEBPB; GATA1; MYC; SP1; TAL1; TCF3; TCF4.